Organism: Mus musculus
Source: miEAA, miRWalk GO mature

microRNAs (17):
- mmu-miR-7b-5p
- mmu-miR-181a-5p
- mmu-miR-181b-5p
- mmu-miR-9-5p
- mmu-miR-142a-3p
- mmu-miR-124-3p
- mmu-miR-122-5p
- mmu-miR-24-3p
- mmu-miR-136-5p
- mmu-miR-150-5p
- mmu-miR-324-3p
- mmu-miR-362-5p
- mmu-miR-31-5p
- mmu-miR-223-3p
- mmu-miR-503-5p
- mmu-miR-340-5p
- mmu-miR-301b-3p

microRNA set: GO0009611 response to wounding
